Organism: Homo sapiens
Source: Enrichr library Rummagene signatures
Set type: gene sets mined from supplementary tables of open-access papers
Resource: https://rummagene.com/

Labelled up (52):
ADAM23 ADAM9 ADAMTS6 ADAMTS7 AMBP APCS ARSJ ASCL1 CEACAM1 CEACAM5 CEACAM6 CEACAM7 CELA2A CELA2B CGREF1 CHST8 COL15A1 COLEC11 DKK3 DMP1 EDDM3A EDDM3B F10 F3 FETUB
FGFR2 GRIK2 HSP90B1 HSP90B2P IGFALS LAMB1 LRP8 MASP1 MMP13 MSMB NRP2 OGN OLFM1 PGLYRP1 PIGL PLA2G5 PSG1 PSG3 PSG4 PSG6 PSG7 PSG8 PSG9 SCARF1 TGFB2
TNFAIP6 TUB

Gene list: PMC7327976-mmc3.xlsx-up In CKD-Symbol
Study: PMC7327976
